Lymphangioleiomyomatosis cell(LAMcore), Lung, Lymphangioleiomyomatosis
Homo sapiens, CellMarker 2.0

Papers: Single-Cell Transcriptomic Analysis Identifies a Unique Pulmonary Lymphangioleiomyomatosis Cell. American journal of respiratory and critical care medicine 2020 (PMID 32603599)
Tissue: Lung
Condition: Lymphangioleiomyomatosis

Marker genes (7):
- ACTA2 (actin alpha 2, smooth muscle): experiment (PMID 32603599)
- CTSK (cathepsin K): experiment (PMID 32603599)
- ESR1 (estrogen receptor 1): experiment (PMID 32603599)
- MYH11 (myosin heavy chain 11): experiment (PMID 32603599)
- PGR (progesterone receptor): experiment (PMID 32603599)
- PMEL (premelanosome protein): experiment (PMID 32603599)
- VEGFD (vascular endothelial growth factor D): reported as FIGF; experiment (PMID 32603599)
